synaptonemal complex assembly
Candida albicans SC5314, Gene Ontology annotations

The cell cycle process in which the synaptonemal complex is formed. This is a structure that holds paired chromosomes together during prophase I of meiosis and that promotes genetic recombination.

Identifier: GO:0007130
Synonyms: synaptonemal complex formation
Parent terms: is a cellular component assembly; is a chromosome organization involved in meiotic cell cycle; is a synaptonemal complex organization; part of homologous chromosome pairing at meiosis
Aspect: biological process
Evidence codes: IBA biological aspect of ancestor

Genes annotated directly (1):
- CAALFM_C101180CA (uncharacterized protein): involved in, IBA
